Meier-Gorlin syndrome 2
Homo sapiens, GenCC gene-disease validity submissions

Identifier: MONDO:0013428

Genes (1):
- ORC4 (origin recognition complex subunit 4): moderate (autosomal recessive, Ambry Genetics); moderate (autosomal recessive, ClinGen) PMID:21358631 PMID:23516378; strong (autosomal recessive, Labcorp Genetics (formerly Invitae)) PMID:15610739 PMID:16549788; definitive (autosomal recessive, G2P) PMID:11477602; 1 more
